Bothrops asper: curated Gene Ontology annotations
Source: UniProt-GOA
Evidence codes: EXP inferred from experiment; IDA direct assay

extracellular region (cellular component, GO:0005576)
- P83512 (Snake venom metalloproteinase BaP1): located in, EXP PMID:7778126; located in, EXP PMID:14500885
- P81077 (Myotoxin inhibitor protein): located in, EXP PMID:9307037
- P24605 (Basic phospholipase A2 homolog 2): located in, EXP PMID:1899180
- P86389 (Acidic phospholipase A2 2): located in, EXP PMID:20026168
- Q9PRT7 (Phospholipase A2 homolog 4): located in, EXP PMID:7749580
- Q072L5 (Zinc metalloproteinase/disintegrin): located in, IDA PMID:25457103
- P20474 (Basic phospholipase A2 myotoxin I): located in, EXP PMID:2327788
- P0C616 (Basic phospholipase A2 homolog 4a): located in, EXP PMID:11240369
- P84035 (Snake venom metalloproteinase basparin-A): located in, EXP PMID:13679078

A2-type glycerophospholipase activity (molecular function, GO:0004623)
- P86389: enables, EXP PMID:20026168
- P20474: enables, EXP PMID:2327788

venom-mediated suppression of platelet aggregation (biological process, GO:0044477)
- Q072L5: involved in, IDA PMID:25457103
